Curated Gene Ontology annotations of one organism
Evidence codes: ISS sequence or structural similarity

8-amino-7-oxononanoate synthase activity (molecular function, GO:0008710)
- Exig_1033 (8-amino-7-oxononanoate synthase): enables, ISS

L-tryptophan 2,3-dioxygenase activity (molecular function, GO:0004833)
- kynA (Tryptophan 2,3-dioxygenase): enables, ISS

glycine C-acetyltransferase activity (molecular function, GO:0008890)
- Exig_1033: enables, ISS

heme binding (molecular function, GO:0020037)
- kynA: enables, ISS

pyridoxal phosphate binding (molecular function, GO:0030170)
- Exig_1033: enables, ISS

L-tryptophan catabolic process (biological process, GO:0006569)
- kynA: involved in, ISS

biotin biosynthetic process (biological process, GO:0009102)
- Exig_1033: involved in, ISS

Organism: Exiguobacterium artemiae 255-15
